# abnormal harderian gland morphology

Organism: Mus musculus (genes given as human orthologs)
Source: Harmonizome dataset MPO Gene-Phenotype Associations
Set type: phenotype
Association: gene-phenotype associations from phenotyping studies of knockout mice
Measurement: association by various assays depending on phenotype

any structural anomaly of the retroocular sebaceous gland found within the orbit of mammals that possess a nictitating membrane (third eyelid); the chief products of the gland vary between different groups of vertebrates, and epithelial cells possess granules or vacuoles whose contents may be mucous, serous or lipid; in rodents, the Harderian gland is especially large and secretes lipids (by a merocrine mechanism), melatonin and porphyrins; ascribed functions include a role in lubrication and protection for the eyeball and nictitating membrane (by lipids), photoprotection (by porphyrin), photoreception (by regulation of the incidence of light on the retina), and thermoregulation (in some rodents) of the sebaceous gland located behind the eyeball that excretes fluid that facilitates movement of the nictitating membrane (Mammalian Phenotype Ontology, MP_0005248)

Genes (12):
ALDH1A3, CTNNB1, FGF10, FIGN, GLI3, MITF, OTX1, PRLR, RAB27A, RARG, RXRA, VSX2

Link: http://www.informatics.jax.org/searches/Phat.cgi?id=MP:0005248
